# protein-lysine-acetyltransferase activity

Organism: Caenorhabditis elegans
Source: Gene Ontology annotations
Aspect: molecular function
Evidence codes: IBA biological aspect of ancestor; IDA direct assay; IEA electronic annotation; ISS sequence or structural similarity

Catalysis of the reaction: L-lysyl-[protein] + acetyl-CoA = N6-acetyl-L-lysyl-[protein] + CoA + H+.

Genes annotated directly (6):
- cbp-1 (Protein cbp-1): enables, IDA (has input daf-16) PMID:23028355; IEA; ISS
- eco-1 (N-acetyltransferase ESCO2): enables, IBA
- F40F4.7 (N-terminal methionine N(alpha)-acetyltransferase NatE): enables, IBA
- F54E7.9 (N-terminal methionine N(alpha)-acetyltransferase NatE): enables, IBA
- mys-1 (Histone acetyltransferase Tip60 homolog): enables, IEA; ISS
- mys-2 (Histone acetyltransferase): enables, IDA (has input cisd-1) PMID:41687537; IEA

Genes annotated directly: enables, IEA (11):
C29F9.5, C29F9.6, C49F5.5, cbp-2, cbp-3, F30F8.10, hat-1, lsy-12, mys-4, pcaf-1, ZK1010.10

Further genes annotated to more specific terms (4):
- atat-2 (Alpha-tubulin N-acetyltransferase 2)
- mec-17 (Alpha-tubulin N-acetyltransferase 1;N-acetyltransferase domain-containing protein)
- taf-1 (Bromo domain-containing protein;Transcription initiation factor TFIID subunit 1)
- Y38A10A.7 (N-alpha-acetyltransferase 40)

Identifier: GO:0061733
Synonyms: peptide-lysine-acetyltransferase activity; peptide-lysine-N-acetylase activity; peptide-lysine-N-acetyltransferase activity; protein acetylase activity; protein acetyltransferase activity; protein-lysine-N-acetylase activity
Parent terms: is a protein N-acetyltransferase activity
Child terms with annotated genes: histone acetyltransferase activity (16); tubulin N-acetyltransferase activity (2)
